# ZNF354A (zinc finger protein 354A)

Organism: Homo sapiens
Source: ChEA3 tissue library, skin
Content: genes co-expressed with the factor in samples of this tissue

Co-expressed genes (300):
CTD-3057O21.1, RP1-102E24.6, DRICH1, RP11-347H15.3, RMDN2, GJC2, GS1-388B5.1, ANO7, ZNF700, SNRPGP14, JTBP1, PCMTD1P1, RP1-121G13.3, CLHC1, KRT18P9, COG5, EID2B, STMN1P1, HMGN1P8, HMGN3P1, H2AZP6, NUDT15, LRRC66, CCDC32, GNAT2,
TMEM233, ZNF136, BBS4, AC007881.4, RBP5, OR2A20P, COLQ, MRPS33P2, SAMD15, RPS24P16, GORAB, TUB, TIMM17BP1, DTNA, ARMC10P1, PFN2, ZNF182, SRRD, MED28P3, RP11-292K15.2, NAA16, ATP23, CORO6, AC010412.1, AC022405.1,
PCDHGB8P, COX6A1P3, KRT18P37, NFXL1, WDR43, RP11-88H1.1, RP11-108M12.2, RP11-161H23.8, SART3, IFT43, RP11-144C15.2, TSTD2, RPS23P9, HERPUD2, LRRC47, SMIM43, CSGALNACT2, EIF5AP4, AC079305.5, SLC25A10, ZCRB1, AC093106.6, MTCYBP14, ANKRD55, KRT18P10,
THAP2, C3orf52, TRHDE, AC109829.2, GJD4, MRPL9, TUBE1, AC006499.3, RPL23AP78, RPF1, RP11-267N12.2, ARPP19, GART, BCAR1P2, RP1-91J24.1, KLF2P2, RP11-6J24.3, LA16C-60G3.6, RPL17P11, ALKBH3, AC008155.2, OR7E66P, MTND4P7, UBAC2, RP11-741G21.1,
OR7E55P, WDR5B, RP11-182J1.14, RP11-606M12.1, LRRC27, ZNF32, CTD-2561J22.3, RNF10, GCA, BTF3P8, OR7E18P, ERMN, TXNP2, FAIM, MPP3, TBP, MTIF3, AC066615.1, RP11-2L13.1, LACC1, DENND3, RP11-687F6.4, SPATA9, ZFR, CCSER2,
MFSD1P1, NUTF2P2, SLC25A51P1, RP11-339A7.1, MRPS18BP2, ANXA7, MAP9, RP11-591L14.1, USP9Y, COX6B1P4, RPSAP22, GNG5B, METAP1, PHETA2, SLU7, CYP2AB1P, RPL7P42, GPSM2, RRP9, HNRNPA1P74, RP11-536C10.12, FUCA2, DDX10, PTDSS1, RP11-546B8.3,
MEAF6P1, RP11-115M14.1, RP3-435K13.1, NRIP1, PTMAP4, SLC29A2, F8A1, OR7A17, AC139712.1, AC006499.6, RP13-582O9.6, RPS15AP24, RP11-416A17.1, LY6G5C, TRIM24, RP11-410L14.1, GNG10, TPTE2P6, RP11-215A21.2, ILDR1, AGGF1P6, TRIM26BP, CLDN12, KIAA0586, WAC,
KARS1P3, CWC27, RP4-620E11.4, SENP8, AC090945.1, DNAJC28, RPL23AP32, AGBL2, AP000361.2, SSB, STEAP1, ASNS, CERS5, KRT18P45, CATSPER2, PLA2G12A, RP11-378J18.6, BLZF1, OMG, CTD-2503O16.3, SRP72, MESTP2, RP11-810O3.2, EEF1GP2, SEC63,
RPS5P2, VDAC1P5, EIF4EP5, AC092651.1, KRT18P3, ALG2, ZNF502, RP11-693J15.3, RGS17, SMARCD2, RPH3AL, AL590235.1, RWDD4P2, GNMT, RP11-152C15.1, RPS20P15, ZNF28, IFT74, EIF3EP1, MTND1P36, HNRNPKP2, ABCG5, MTCP1, GAR1, AC125232.1,
KRT18P11, PPP1R8, MATN3, RP11-139G7.1, HIF1A, TMEM126B, TXNL4B, LHX4, CCDC97, KRT18P22, GTF2IP7, ARHGDIG, KIF2A, ATP6V1D, TCAIM, WDR45, ZNF563, RP11-39C10.1, CAMSAP2, NRDE2, PSPC1P1, TMEM39A, C4B_2, ANAPC1P1, RAB22A,
AC144530.1, OR2A9P, PHLPP2, OXSR1, OLA1, MARCHF10, UNC50, RPRD1A, ZCCHC8, SMARCE1P2, LBHD1, PBOV1, TIPRL, STRAP, EEF1E1, WDR44, MRPL15, CCDC160, RP11-30P21.2, TSHZ1, SLC35G5, CHMP5, ARSJ, OR5BT1P, HTATSF1,
JRKL, GOLGA2P2Y, PPP6R3, RP4-791K14.2, DENND1B, CTD-2061E19.1, TMEM87B, ZNF287, RP11-428G5.7, LACTB2, SPIN2B, RP11-807C20.2, KCND1, SMCO2, RP11-216N21.1, AKR1B10P2, COLGALT1, UBE2V1P9, CTC-360J11.4, ASAH2, BMS1P15, CSTF3, CCDC28A, METTL5, CEP19
